# response to sodium phosphate

Organism: Sus scrofa
Source: Gene Ontology annotations
Aspect: biological process
Evidence codes: IEA electronic annotation

Any process that results in a change in state or activity of a cell or an organism (in terms of movement, secretion, enzyme production, gene expression, etc.) as a result of a sodium phosphate stimulus.

Genes annotated directly (3):
- ANKH (ANKH inorganic pyrophosphate transport regulator): involved in, IEA
- EDNRB (endothelin receptor type B): involved in, IEA
- FGF23 (fibroblast growth factor 23): involved in, IEA

Identifier: GO:1904383
Parent terms: is a response to salt
